# smn

Organism: Homo sapiens
Source: Harmonizome dataset GeneRIF Biological Term Annotations
Set type: biological term
Association: gene-biological term associations from literature-supported statements describing functions of genes
Measurement: association by literature curation

Genes (48):
- STRAP (serine/threonine kinase receptor associated protein)
- PPP1CC (protein phosphatase 1 catalytic subunit gamma)
- CREB1 (cAMP responsive element binding protein 1)
- SNRPB (small nuclear ribonucleoprotein polypeptides B and B1)
- GEMIN8 (gem nuclear organelle associated protein 8)
- SMN1 (survival of motor neuron 1, telomeric)
- LSM11 (LSM11, U7 small nuclear RNA associated)
- NQO1 (NAD(P)H quinone dehydrogenase 1)
- SIN3A (SIN3 transcription regulator family member A)
- GEMIN2 (gem nuclear organelle associated protein 2)
- FUS (FUS DNA/RNA binding protein)
- COPA (coat protein complex I subunit alpha)
- SMNDC1 (survival motor neuron domain containing 1)
- PPM1G (protein phosphatase, Mg2+/Mn2+ dependent 1G)
- COIL (coilin)
- TDRD3 (tudor domain containing 3)
- MIB1 (MIB E3 ubiquitin protein ligase 1)
- NAIP (NLR family apoptosis inhibitory protein)
- DDX20 (DEAD-box helicase 20)
- GEMIN5 (gem nuclear organelle associated protein 5)
- NRN1 (neuritin 1)
- LSM10 (LSM10, U7 small nuclear RNA associated)
- SNCA (synuclein alpha)
- CAPN1 (calpain 1)
- STAT5A (signal transducer and activator of transcription 5A)
- SNRPN (small nuclear ribonucleoprotein polypeptide N)
- U2AF2 (U2 small nuclear RNA auxiliary factor 2)
- MAPK14 (mitogen-activated protein kinase 14)
- MAP3K5 (mitogen-activated protein kinase kinase kinase 5)
- CLNS1A (chloride nucleotide-sensitive channel 1A)
- BCL2L1 (BCL2 like 1)
- TIMM50 (translocase of inner mitochondrial membrane 50)
- WRAP53 (WD repeat containing antisense to TP53)
- SNRPA (small nuclear ribonucleoprotein polypeptide A)
- FMR1 (fragile X messenger ribonucleoprotein 1)
- MYBBP1A (MYB binding protein 1a)
- PRL (prolactin)
- NSD2 (nuclear receptor binding SET domain protein 2)
- UCHL1 (ubiquitin C-terminal hydrolase L1)
- GEMIN7 (gem nuclear organelle associated protein 7)
- PRMT5 (protein arginine methyltransferase 5)
- MIR9-1 (microRNA 9-1)
- GEMIN6 (gem nuclear organelle associated protein 6)
- SMN2 (survival of motor neuron 2, centromeric)
- TRA2B (transformer 2 beta homolog)
- SNRPD1 (small nuclear ribonucleoprotein D1 polypeptide)
- ELAVL1 (ELAV like RNA binding protein 1)
- USP9X (ubiquitin specific peptidase 9 X-linked)
